# osteoblast development

Organism: Xenopus tropicalis
Source: Gene Ontology annotations
Aspect: biological process
Evidence codes: IBA biological aspect of ancestor

The process whose specific outcome is the progression of an osteoblast over time, from its formation to the mature structure. Osteoblast development does not include the steps involved in committing a cranial neural crest cell or an osteoprogenitor cell to an osteoblast fate. An osteoblast is a cell that gives rise to bone.

Genes annotated directly (1):
- pthlh (parathyroid hormone-like hormone): involved in, IBA

Identifier: GO:0002076
Parent terms: is a cell development; part of osteoblast differentiation
